Organism: Mus musculus
Source: Mouse Genome Informatics, Mammalian Phenotype annotations of single-gene genotypes

Genes whose perturbation gives this phenotype (14):
- Myf5 (myogenic factor 5): Myf5<tm2Tajb>/Myf5<tm2Tajb> PMID:17961534; Myf5<tm2Pas>/Myf5<tm2Tajb> PMID:17961534
- Selenon (selenoprotein N): Selenon<tm1.2Mred>/Selenon<tm1.2Mred> PMID:21131290
- Scyl1 (SCY1-like 1 (S. cerevisiae)): Scyl1<mdf>/Scyl1<mdf> PMID:7595654
- Pomgnt1 (protein O-linked mannose beta 1,2-N-acetylglucosaminyltransferase): Pomgnt1<tm1Stk>/Pomgnt1<tm1Stk> PMID:19114101
- Cav2 (caveolin 2): Cav2<tm1Mls>/Cav2<tm1Mls> PMID:17200204
- Ifrd1 (interferon-related developmental regulator 1): Ifrd1<tm1Lah>/Ifrd1<tm1Lah> PMID:15060170
- Trim72 (tripartite motif-containing 72): Trim72<tm1Hta>/Trim72<tm1Hta> PMID:19043407
- Pax7 (paired box 7): Pax7<tm1Pgr>/Pax7<tm1Pgr> PMID:11030621; Pax7<tm2Pgr>/Pax7<tm2Pgr> PMID:15282552
- Dusp1 (dual specificity phosphatase 1): Dusp1<tm1Brv>/Dusp1<tm1Brv> PMID:20371627
- Sgcg (sarcoglycan, gamma (dystrophin-associated glycoprotein)): Sgcg<tm1Oza>/Sgcg<tm1Oza> PMID:12609501
- Rps6kb1 (ribosomal protein S6 kinase B1): Rps6kb1<tm1Nte>/Rps6kb1<tm1Nte> PMID:19794149
- Wnt10b (WNT family member 10B): Wnt10b<tm1Ptr>/Wnt10b<tm1Ptr> PMID:15673614
- Ltn1 (listerin E3 ubiquitin protein ligase 1): Ltn1<lister>/Ltn1<lister> PMID:19196968
- Rnf5 (ring finger protein 5): Rnf5<tm1Zron>/Rnf5<tm1Zron> PMID:18270596

Further genes annotated to more specific terms (50):
- Ano5 (anoctamin 5)
- Arhgap26 (Rho GTPase activating protein 26)
- Arhgef3 (Rho guanine nucleotide exchange factor 3)
- Asnsd1 (asparagine synthetase domain containing 1)
- Barx2 (BarH-like homeobox 2)
- Bex1 (brain expressed X-linked 1)
- Capn6 (calpain 6)
- Ccl2 (C-C motif chemokine ligand 2)
- Cd163 (CD163 antigen)
- Cebpb (CCAAT/enhancer binding protein beta)
- Col15a1 (collagen, type XV, alpha 1)
- Col6a3 (collagen, type VI, alpha 3)
- Creb1 (cAMP responsive element binding protein 1)
- Dcaf6 (DDB1 and CUL4 associated factor 6)
- Dmd (dystrophin, muscular dystrophy)
- Dmpk (dystrophia myotonica-protein kinase)
- Dysf (dysferlin)
- Elmo2 (engulfment and cell motility 2)
- Fgf6 (fibroblast growth factor 6)
- Foxj3 (forkhead box J3)
- Foxk1 (forkhead box K1)
- Gjd4 (gap junction protein, delta 4)
- Gt(ROSA)26Sor (gene trap ROSA 26, Philippe Soriano)
- Ifng (interferon gamma)
- Kdm6a (lysine (K)-specific demethylase 6A)
- Lama2 (laminin, alpha 2)
- Lemd2 (LEM domain containing 2)
- Mamstr (MEF2 activating motif and SAP domain containing transcriptional regulator)
- Mbnl3 (muscleblind like splicing factor 3)
- Mlx (MAX-like protein X)
- Mrln (myoregulin)
- Myod1 (myogenic differentiation 1)
- Myoz1 (myozenin 1)
- Naca (nascent polypeptide-associated complex alpha polypeptide)
- Pfkm (phosphofructokinase, muscle)
- Plau (plasminogen activator, urokinase)
- Popdc1 (popeye domain cAMP effector 1)
- Prmt7 (protein arginine N-methyltransferase 7)
- Ptgs2 (prostaglandin-endoperoxide synthase 2)
- R3hdml (R3H domain containing-like)
- Snhg15 (small nucleolar RNA host gene 15)
- Sox15 (SRY (sex determining region Y)-box 15)
- Spaar (small regulatory polypeptide of amino acid response)
- Stim1 (stromal interaction molecule 1)
- Syisl (Synpo2 intron sense-overlapping lncRNA)
- Synm (synemin, intermediate filament protein)
- Tmem182 (transmembrane protein 182)
- Trim32 (tripartite motif-containing 32)
- Wfikkn1 (WAP, FS, Ig, KU, and NTR-containing protein 1)
- Wfikkn2 (WAP, follistatin/kazal, immunoglobulin, kunitz and netrin domain containing 2)

Phenotype: abnormal muscle regeneration
anomaly in the renewal, repair, and/or regrowth of muscle tissue following injury or disease
Identifier: MP:0000750
Synonyms: muscle regeneration abnormalities
Parent terms: is a abnormal muscle physiology
Child terms with annotated genes: impaired muscle regeneration (26); enhanced muscle regeneration (17); abnormal skeletal muscle regeneration (48); delayed muscle regeneration (7)
